Compound: o-Phenylenediamine
Species: Homo sapiens
Database: Probes & Drugs

Targets (5):
- ALOX15 (arachidonate 15-lipoxygenase): biochemical pActivity 4.5
- CASP1 (caspase 1): biochemical pActivity 4.4
- CASP7 (caspase 7): biochemical pActivity 4.5
- CYP3A4 (cytochrome P450 family 3 subfamily A member 4): biochemical pActivity 4.7
- SMN1 (survival of motor neuron 1, telomeric): biochemical pActivity 4.95
